Organism: Danio rerio
Source: FishEnrichr library GO Biological Process 2018
Set type: genes annotated to a Gene Ontology biological process

Genes (14):
- arl3l1 (ADP ribosylation factor like GTPase 3, like 1)
- arl3l2 (ADP ribosylation factor like GTPase 3, like 2)
- col15a1b (collagen, type XV, alpha 1b)
- ncaldb (neurocalcin delta b)
- nrp1a (neuropilin 1a)
- rbpms2a (RNA binding protein, mRNA processing factor 2a)
- rbpms2b (RNA binding protein, mRNA processing factor 2b)
- smn1 (survival of motor neuron 1, telomeric)
- unc119a1 (unc-119 lipid binding chaperone a1)
- vax1 (ventral anterior homeobox 1)
- vax2 (ventral anterior homeobox 2)
- wnt4 (wingless-type MMTV integration site family, member 4)
- zswim5 (zinc finger, SWIM-type containing 5)
- zswim8 (zinc finger, SWIM-type containing 8)

Gene list: regulation of axon guidance (GO:1902667)
